Organism: Mus musculus
Source: Alliance of Genome Resources disease annotations
Evidence codes: IEA electronic annotation

Associated genes (1):
- Il17ra (interleukin 17 receptor A): implicated via orthology, IEA based on IL17RA (Hsa)

Disease: immunodeficiency 51
A primary immunodeficiency disease characterized by onset of chronic mucocutaneous candidiasis in the first years of life and lack of cellular responses to stimulation with certain IL17 isoforms that has material basis in homozygous or compound heterozygous mutation in the IL17RA gene on chromosome 22q11.1.
Identifier: DOID:0111996
Synonyms: CANDF5; familial candidiasis 5; IMD51
Parent terms: is a autosomal recessive disease; is a chronic mucocutaneous candidiasis; is a primary immunodeficiency disease
